# erythrocyte maturation

Organism: Bos taurus
Source: Gene Ontology annotations
Aspect: biological process
Evidence codes: IEA electronic annotation; ISS sequence or structural similarity

A developmental process, independent of morphogenetic (shape) change, that is required for an erythrocyte to attain its fully functional state.

Genes annotated directly (4):
- BAP1 (BRCA1 associated deubiquitinase 1): involved in, IEA
- HEATR3 (HEAT repeat containing 3): involved in, IEA
- G6PD (glucose-6-phosphate dehydrogenase): involved in, IEA
- NEMP1 (nuclear envelope integral membrane protein 1): involved in, ISS; IEA

Further genes annotated to more specific terms (1):
PLEK2

Identifier: GO:0043249
Synonyms: RBC maturation; red blood cell maturation
Parent terms: is a cell maturation; part of erythrocyte development
Child terms with annotated genes: enucleate erythrocyte maturation (2)
